sarcoplasmic reticulum membrane
Xenopus laevis, Gene Ontology annotations

The lipid bilayer surrounding the sarcoplasmic reticulum.

Identifier: GO:0033017
Parent terms: is a endoplasmic reticulum membrane; is a bounding membrane of organelle; part of sarcoplasmic reticulum
Child terms with annotated genes: ryanodine receptor complex (1)
Aspect: cellular component
Evidence codes: IEA electronic annotation; ISA sequence alignment; ISS sequence or structural similarity

Genes annotated directly (4):
- fkbp1a.L (FKBP prolyl isomerase 1A L homeolog): located in, ISA PMID:11341768
- slc30a7.S (solute carrier family 30 (zinc transporter), member 7 S homeolog): located in, ISS
- slc30a7.L (solute carrier family 30 (zinc transporter), member 7 L homeolog): located in, ISS
- tmem38a.L (transmembrane protein 38A L homeolog): located in, ISS; IEA

Genes annotated directly: located in, IEA (17):
atp2a1.S, atp2a2.S, atp2a3.L, atp2a3.S, casq1.S, klhl41.L, klhl41.S, pln.L, pln.S, reep5.L, reep5.S, rtn2.L, ryr1.L, ryr3.L, srl.L, srl.S, tmem38a.S
